GO term: amino acid transaminase activity
Species: Pseudomonas aeruginosa PAO1
Database: Gene Ontology annotations
Description: Transfer of an amino group from an amino acid to an acceptor, usually a 2-oxo acid.
Identifier: GO:0140385
Parent terms: is a transaminase activity
Child terms with annotated genes: L-aspartate:2-oxoglutarate transaminase activity (3); branched-chain-amino-acid:2-oxoglutarate transaminase activity (1); L-glutamine:D-fructose-6-phosphate transaminase (isomerizing) activity (1); L-histidinol-phosphate:2-oxoglutarate transaminase activity (2); aromatic-amino-acid:2-oxoglutarate transaminase activity (2); L-methionine:oxo-acid transaminase activity (1); beta-alanine:pyruvate transaminase activity (1); L-alanine:oxo-acid transaminase activity (2)
Aspect: molecular function
Evidence codes: IEA electronic annotation

Genes annotated directly (2):
- hisC1 (histidinol-phosphate aminotransferase): enables, IEA
- hisC2 (histidinol-phosphate aminotransferase): enables, IEA

Further genes annotated to more specific terms (9):
- aruH (arginine:pyruvate transaminase AruH)
- gdhB (NAD-specific glutamate dehydrogenase)
- glmS (glucosamine--fructose-6-phosphate aminotransferase)
- ilvE (branched-chain amino acid aminotransferase)
- PA0132 (beta alanine--pyruvate transaminase)
- PA2828 (aminotransferase)
- PA3139 (aspartate aminotransferase)
- PA3798 (aminotransferase)
- phhC (aromatic amino acid aminotransferase)
